# sensory perception of mechanical stimulus

Organism: Canis lupus familiaris
Source: Gene Ontology annotations
Aspect: biological process
Evidence codes: IEA electronic annotation

The series of events required for an organism to receive a sensory mechanical stimulus, convert it to a molecular signal, and recognize and characterize the signal. This is a neurological process.

Genes annotated directly (1):
- TMC7 (transmembrane channel like 7): involved in, IEA

Further genes annotated to more specific terms (71):
A0A8I3MRH0, ADGRV1, ANKRD24, ATP2B2, ATP6V0A4, ATP8B1, BSND, CABP4, CACNA1D, CDC14A, CEACAM16, CHRNA10, CLRN1, CLRN2, CLRN3, COL1A1, DCDC2, ESPNL, GRM7, GRXCR1, GRXCR2, HOXA1, KCNA1, KCNMA1, KCNQ1,
KIT, LHFPL3, LHFPL4, LHFPL5, LRIG1, LRIG3, MIR324, MIR342, MIR455, MYH1, MYH14, MYO1A, MYO3A, MYO3B, MYO7A, NIPBL, NPR2, OTOF, OTOS, P2RX2, PCDH15, PDZD7, PJVK, ROR1, SCN10A,
SCN11A, SCN1A, SCN9A, SERPINB6, SLC26A5, SLC52A3, SNAI2, STX4, TECTA, TMC1, TMC2, TMEM87A, TMIE, TMPRSS3, TPRN, TRPA1, TSPEAR, USH1C, USH1G, USP53, WHRN

Identifier: GO:0050954
Synonyms: mechanosensory perception; perception of mechanical stimulus
Parent terms: is a sensory perception
Child terms with annotated genes: sensory perception of sound (64); detection of mechanical stimulus involved in sensory perception (14); sensory perception of touch (2)
